Set: postsynaptic neurotransmitter receptor activity
Species: Homo sapiens
Database: Harmonizome dataset GO Molecular Function Annotations 2025
Link: http://amigo.geneontology.org/amigo/term/GO:0098960
Set type: molecular function
Association: gene-molecular function associations from curated gene annotations
Measurement: association by literature curation

Genes (20):
CHRNG, CHRFAM7A, CHRNB3, CHRNA6, CHRNB2, CHRNA5, DRD4, CHRNA1, GRM1, CHRNA4, CHRNB4, DRD1, GRM5, CHRNA2, DRD5, CHRNE, CHRND, ANXA9, CHRNB1, CHRNA3
